Organism: Homo sapiens
Source: Harmonizome dataset GO Biological Process Annotations 2015
Set type: biological process

Genes (176):
RIPK2, RARA, HLA-DQA2, AP3D1, TNFSF4, STAT5A, PDCD1, HLA-DRA, BAD, IL2RA, SRC, HSPD1, NKAP, HLA-DRB1, RICTOR, PIK3R1, JAK3, SPTA1, CTLA4, EGR3, MALT1, VNN1, ZAP70, ADA, ITPKB,
DNAJA3, ZP3, CD28, CCL21, ZBTB1, HLA-DRB3, CD3D, VTCN1, CSK, RAC1, BTLA, AP3B1, CCR2, LYN, CARD11, NCKAP1L, SASH3, HLA-DRB5, IL18, CORO1A, TRAF2, SYK, TNFRSF13C, IL4R, CCL2,
FOXP3, HES1, GPAM, CAV1, PIK3CA, TNFRSF14, LGALS1, SART1, IGF2, ADAM8, TRAF6, CD3E, CD4, CD24, PDPK1, HLA-DPA1, ADK, PTPN6, CD276, AKT1, CD46, NOD2, IL1B, ZP4, FYN,
PYCARD, CD86, PRKCZ, HLA-DQB2, NCK1, IL6ST, IL21, HLX, CD83, CD1D, IL4, CD3G, IL7, PTPRC, CCL5, IL23R, CCL19, CD59, LCK, PAK1, FADD, EBI3, IGFBP2, IFNG, HLA-E,
TNFSF14, PAK2, MYB, XBP1, VCAM1, ZBTB16, EFNB1, DPP4, AIF1, SHH, MAPKAP1, SIRPG, IL6, TNFSF13B, GLI2, HLA-DPB1, TNFSF9, MAP3K7, IKZF1, PTPN11, IL7R, STAT5B, GRB2, IL23A, CD80,
PAK3, ICOS, PNP, SOCS5, HLA-DQB1, IL15, LGALS8, CD247, YES1, IHH, IL36B, MAP3K8, CD5, BLM, CD74, PRKCQ, IL12A, TESPA1, MTOR, BCL10, CD47, IL12RB1, NCK2, XCL1, IGF1,
CDC42, MLST8, GLI3, IL2, HLA-DMB, HLA-DRB4, HLA-G, HSPH1, IL12B, TGFBR2, DHPS, PDCD1LG2, CD274, VAV1, ITGAL, HHLA2, IL36R, GATA3, CD55, TNFSF11, CARMIL2, THY1, GRAP2, LILRB1, MAP3K14,
TMIGD2

Gene list: positive regulation of t cell activation
Any process that activates or increases the frequency, rate or extent of T cell activation. (Gene Ontology, GO_0050870)
Link: http://amigo.geneontology.org/amigo/term/GO:0050870
